Transcription factor: ARID2 (AT-rich interaction domain 2)
Species: Homo sapiens
Database: ChEA3 tissue library, brain
Content: genes co-expressed with the factor in samples of this tissue

Co-expressed genes (300):
TRA2A, TLK1, CSNK1A1, PTBP2, PPP2R5C, CEP95, MRPL42, EIF4E, PAN3, ANP32E, CNOT9, MMS22L, TRIM59, SKIDA1, ZNF286A, ANKRD10, FBXW12, ZNF702P, CASP2, TBL1XR1, PPP6R3, SAR1A, PPP1CB, TMEM33, STRN3,
HNRNPH1, THUMPD1, TOB1, RPL7, SLC25A6P2, THRAP3, RP11-275A14.1, TMEM209, AASS, CKS2, RP11-572P18.1, MAPK1IP1L, MTPAP, LDHA, BAG4, IGDCC4, RO60, WTAP, NUSAP1, NUP107, SOX11, FCN2, CAPZA1, IAH1, LCLAT1,
DCUN1D4, OR7C2, TMEM41B, NHSL1, ZNF518B, AEBP2, SBNO1, AMD1P4, ETNK1, PAFAH1B2, EIF2S1, PHIP, RP11-153M7.3, SRSF6, SINHCAF, LSM12, PDCD4, CTCFL, DCLRE1C, PCMTD1, LYL1, C18orf54, SLC5A1, ARF6, GALR1,
MIER1, GADL1, ALPK1, SEC22B, INTS6, OCLN, SYNE2, C1orf56, DAAM1, SLC30A7, CTC-359D24.3, KLHL28, SLX4IP, ASPM, RAD52, BARD1, SET, LDHAL6CP, MTF2, POGZ, TCF23, KIF23, DYNAP, AKR1B15, XX-CR54.1,
FAM76A, HTN3, ACSM2A, NIBAN3, TOR1AIP2, GGT6, REST, CXADR, NECTIN4, CHP1, POGLUT1, SHISA2, ADH4, LYG2, TGFBR1, LGALS7B, MDM4, KIF20B, CHD1, KCNA7, XRRA1, SOX4, EFNA5, FAM117B, SRSF10,
ADNP, DPYSL2, TIA1, RDH16, KIF14, RP11-307A17.2, TBC1D3F, C9orf72, PARP15, PPIP5K2, RP4-635E18.9, PDE6A, ZNF22, FNIP1, MARCHF6, LINC02898, G6PC1, UGT1A1, THUMPD3P1, NR6A1, TECRL, G2E3, TOP2A, LDHB, RP11-244E17.1,
PRDM5, G3BP1, CHORDC1, PIAS1, ITGB3BP, SRSF3, HTRA4, KIR3DX1, FANCD2, FER1L5, UBA6, RANBP17, HELLS, RP11-203I2.2, THOC2, SLFN12L, CBX5, CFAP69, PDS5B, PSMA4, IYD, ECT2, TBC1D3P2, ZNF292, FBXO48,
ZFHX4, HTN1, CCDC14, BET1, CYP4F11, OLA1P3, RGPD5, DCP2, HBP1, POU5F2, BNIP3L, WNK3, CNOT2, ZIC2, RAP2C, TNFRSF9, EIF2S3, CENPF, CALM2, EYS, NXNL2, NUP43, TSC22D2, EYA3, ARHGAP15,
ZNF662, CSTF1, ALG10B, TRAPPC2, ZNF814, SRP9, LIX1, PAPOLA, FCAR, ZNF284, LBR, PTTG1, PTGIR, EFCAB3, TMEM236, NDC80, AKR1B10P2, AKAP13, SLC22A25, TMEM182, EIF3IP1, CDK1, SKIL, SSBP2, RP11-157L3.11,
ZC3H11D, HCAR1, RP1-76C18.1, CENPE, SERPINA10, UTP6, CCNB2, TSPAN6, PTEN, AL365202.1, TEX35, WEE1, AP002962.1, DPPA3, ZNF518A, MCOLN3, KLRK1, PRPF39, RIMKLB, INO80D, RP11-708L7.7, CABP4, SPATA6L, ZNF969P, FIGN,
ZNF121, ACSM2B, ASB4, MPHOSPH9, SMC4, BUB1, BZW1, ADAM10, COLEC11, C6orf62, RP11-749H20.3, CCNC, IQCF3, RBPJ, BROX, ORC4, TIMM23B, DNAJB7, CBR4, STON2, TGDS, OR4A14P, DDX5, H3-3B, LCOR,
TPH2, TIGD1, MDS2, PARPBP, SCART1, BRIP1, HPSE, CYSLTR1, BAZ2B, ANKLE1, PARD6B, MEIOC, RP11-74M13.4, PTPN7, TP53BP1, ARRDC3, CD300LD, ANKRD20A19P, CTD-2554C21.2, SNX6, ZC3H4, PRRG4, CPN2, RP11-286N22.8, KPNA2
